# FRK (fyn related Src family tyrosine kinase)

Organism: Homo sapiens
Source: KEA3, ARCHS4.coexp library
Content: genes co-expressed with the kinase across public RNA-seq samples

Co-expressed genes (300):
CACNB4, CYB5R5, TMEM192, ZNF280D, CFLAR, SPATA6L, TMEM182, ODF2L, CCDC30, TPTEP1, GABPB2, XKR9, CDC27P1, ANKRD36BP2, ZBTB37, MBD5, NAV3, OR4A14P, TBC1D8B, STK33, LINC00680, UGGT2, PPIAL4G, PEX26, EEF1A1P40,
CYP3A5, ZNF431, AGO3, CCDC169, DDHD1, ZNF793, NANOGNBP1, ERVW-1, FAM47E, KPNA5, CFAP69, STARD9, NEDD4, FAM228B, PPP5D1P, VPS13B, SMAD2, WFDC1, TPH2, TEX35, MAGI2, MCF2L2, RAD51D, ACBD7, NXNL2,
POLR2J3, ZNF562, NPAP1, MED9, MIPOL1, ZNF891, MGAT4C, DCDC1, GADL1, TTC34, N4BP2L2, DELEC1, CSPG4P12, MORC4, CA5A, CAPS2, RASEF, RPS6KA5, OLA1P3, TSLIG3C, AKR1B15, DPY19L2P2, HTN1, GNRHR2, ORC4,
MPV17L, ZNF506, HNRNPA1P54, HLA-DQA1, ZNF37A, AP4S1, CNTNAP3B, ABCC9, CCDC144A, OPA3, ARL10, FER, GPR137C, GSTO2, COL28A1, PARP15, KCNV1, SRD5A1, IGFL4, CMSS1, TRAPPC3L, USP33, ALG11, SOD2, PKD1L2,
POU5F2, ACOT11, DNM1P51, CYP46A1, KCNE4, STK3, SCART1, EFCAB3, ROCK1P1, CYB5R4, ARL17A, IQCF3, ANKRD20A5P, CRYBB2P1, LHFPL5, PACRGL, ASTN2, ZNF519, ZNF264, ANKRD20A19P, GSG1, HELB, RDH16, ZNF556, TMEM212,
CNKSR3, PGBD2, FTO, FBXO15, ANKRD20A8P, ZNF445, HTRA4, SULT1B1, KIF6, CEP43, ALPK1, HOOK3, L2HGDH, BLOC1S6, HTN3, UNC80, DMAC2L, OR2N1P, CFAP92, CLN5, OPRM1, XRCC2, LDHAL6CP, SLC14A2, PRDM7,
GYG2P1, ZNF37BP, GALR1, WHAMMP3, EFCAB12, CHST12, KCNC4, KIAA1328, CCDC125, TCEANC2, INTU, TEX9, CA5B, RBM28, PCDHB1, ASPA, CDKL5, PCSK5, SPP2, MYLK3, TMC2, SLC35E3, KIAA2012, EFCAB6, TCEAL4P1,
ZDHHC15, WDPCP, FGF13, ANKRD36, FCRL5, CACNA1A, FAM227A, MTO1, SLC35A3, EPB41L4A, NEGR1, OPRD1, MAB21L3, TMEM45A, REV3L, SFXN2, KLRD1, SLC27A5, PUS7L, ZNF670-ZNF695, TFPI, SLFN12L, SHPRH, ZNF780A, KIR3DX1,
RPAP2, LPP, PRDM5, ATP5F1AP10, KYNU, ARHGAP28, STARD8, HYKK, PEAK1, USP8, XAF1, DNAJC10, TIGD1, ADAM32, SHISA9, METTL21A, OR11A1, TCTN1, KCNB1, ASB4, REXO1L1P, APOL4, WTIP, ZSCAN30, KYNUP1,
LRRC57, TTC7B, ZNF480, KLF8, SHC4, ABCA6, POTEC, ZNF8, C2CD3, ZNF621, GK5, SKINT1L, GLIPR1L2, CECR7, CCDC122, SZT2, FAM221A, SFT2D2, ATP10B, PLEKHA5, PCSK7, SMG1, SLC9A4, ANKLE1, ZBTB8B,
FOXD4L5, ATP9B, SPINK9, ADAMTSL3, INO80C, HERC2P5, CCDC144BP, KCNK6, MMS22L, FAM111B, BCAS4, B4GALNT2, CCDC90B, TOGARAM2, ANKRD20A3P, ZNF471, DYNAP, ZNF814, EYS, UTS2B, NFX1, GRAMD4P3, PGM5P2, ZNF774, CFAP54,
LCLAT1, HLA-L, OR5P4P, REL, CYSLTR1, RILPL1, EFHC1, FSIP2, PATE4, OPHN1, TRIM73, ASB3, MYORG, EPPIN, ABCA9, TCAF2, RILPL2, HSD17B2, SLC22A25, GOLGA2P5, ATXN3, ZNF26, SPTLC3, HERC2P8, PCDHA4
